# pal-1 (Homeobox protein pal-1) (part 2 of 4)

Organism: Caenorhabditis elegans
Source: TF2DNA, genes with a predicted binding site upstream

Predicted targets, continued:
F09F9.1, F09F9.5, F09G2.1, F09G2.2, F09G8.10, F09G8.5, F10A3.11, F10A3.16, F10A3.4, F10C1.1, F10C1.9, F10C2.3, F10C2.5, F10C2.7, F10D11.4, F10D11.5, F10D11.6, F10D2.10, F10D2.12, F10D7.3, F10D7.4, F10E7.1, F10E7.2, F10E7.3, F10E7.6,
F10E7.9, F10E9.1, F10E9.10, F10E9.11, F10E9.12, F10E9.2, F10E9.3, F10E9.4, F10E9.5, F10G2.2, F10G2.4, F10G2.7, F10G7.10, F10G7.12, F10G7.5, F10G7.9, F10G8.9, F11A1.2, F11A10.6, F11A5.13, F11A5.17, F11A5.6, F11A5.9, F11A6.15, F11C1.1,
F11C1.10, F11C1.4, F11C1.7, F11C1.9, F11C7.6, F11C7.7, F11D11.21, F11D11.4, F11D5.5, F11D5.7, F11E6.11, F11E6.4, F11E6.9, F11G11.13, F11G11.14, F11G11.4, F12A10.1, F12A10.8, F12A10.9, F12E12.2, F12F6.17, F12F6.8, F13A2.10, F13A2.6, F13A2.9,
F13A7.11, F13A7.14, F13B12.2, F13B12.6, F13B12.7, F13B6.1, F13B6.2, F13B6.3, F13B9.2, F13C5.2, F13C5.3, F13D11.4, F13D12.10, F13D12.3, F13D12.5, F13D12.8, F13D2.1, F13E9.13, F13E9.19, F13E9.9, F13G3.12, F13H10.1, F13H10.3, F13H10.8, F13H10.9,
F13H6.4, F13H8.1, F13H8.12, F13H8.6, F13H8.8, F14B6.6, F14B8.4, F14B8.5, F14B8.6, F14D2.19, F14D7.2, F14D7.3, F14D7.8, F14D7.9, F14E5.8, F14F7.4, F14F8.9, F14F9.2, F14F9.5, F14F9.6, F14H12.17, F14H12.2, F14H12.3, F14H3.12, F14H3.14,
F14H3.15, F14H3.9, F15A4.10, F15A4.5, F15A8.1, F15B9.10, F15B9.11, F15B9.6, F15D3.4, F15D3.9, F15D4.5, F15D4.6, F15E6.9, F15G9.1, F15G9.2, F15G9.3, F15G9.6, F15H10.10, F15H10.9, F15H9.1, F16B12.1, F16B12.7, F16B3.3, F16B4.3, F16B4.5,
F16B4.6, F16C3.1, F16C3.4, F16D3.6, F16F9.1, F16F9.4, F16G10.1, F16G10.11, F16G10.14, F16G10.15, F16G10.2, F16G10.3, F16G10.6, F16G10.7, F16G10.9, F16H6.3, F16H6.4, F16H6.6, F16H6.7, F17A2.4, F17A9.4, F17B5.10, F17B5.4, F17B5.8, F17C11.1,
F17C11.11, F17C11.12, F17C11.13, F17C11.4, F17C8.3, F17C8.6, F17C8.7, F17C8.9, F17E5.2, F17E9.16, F17E9.2, F17E9.5, F17H10.1, F17H10.2, F17H10.4, F18A11.3, F18A11.5, F18A12.2, F18A12.7, F18C5.10, F18E3.10, F18E3.11, F18E3.12, F18E9.1, F18E9.3,
F18G5.5, F18G5.6, F18H3.1, F18H3.4, F19B10.1, F19B10.13, F19B10.5, F19B10.6, F19B2.5, F19C7.3, F19C7.6, F19G12.10, F19G12.11, F19G12.4, F19G12.9, F19H6.6, F20A1.2, F20B6.1, F20B6.4, F20B6.5, F20B6.6, F20C5.5, F20C5.6, F20C5.7, F20D12.7,
F20D6.1, F20D6.10, F20D6.11, F20D6.12, F20D6.2, F20D6.6, F20E11.18, F20E11.7, F20G2.2, F20G2.3, F20G2.5, F20G4.2, F20H11.1, F21A3.3, F21A3.4, F21A9.1, F21A9.2, F21C10.11, F21C10.13, F21C10.3, F21C10.4, F21C10.5, F21C10.6, F21C10.9, F21C3.6,
F21C3.7, F21D5.6, F21D5.9, F21D9.1, F21D9.3, F21D9.4, F21E9.2, F21F3.2, F21G4.5, F21H12.3, F21H7.12, F21H7.2, F21H7.5, F22B3.10, F22B3.5, F22B3.7, F22B5.10, F22B5.4, F22B5.5, F22B5.6, F22B7.1, F22B7.3, F22B8.7, F22D6.15, F22D6.8,
F22D6.9, F22E12.3, F22E5.1, F22E5.11, F22E5.13, F22E5.17, F22E5.2, F22E5.21, F22E5.6, F22E5.7, F22E5.8, F22E5.9, F22F4.4, F22F7.2, F22F7.7, F22G12.3, F22G12.4, F22H10.2, F22H10.4, F23A7.1, F23A7.3, F23A7.8, F23B12.1, F23B12.4, F23B12.7,
F23B2.7, F23C8.1, F23C8.7, F23C8.8, F23D12.10, F23D12.11, F23D12.2, F23D12.4, F23D12.8, F23F1.10, F23F1.5, F23F12.12, F23F12.13, F23F12.3, F23H11.2, F23H11.5, F23H11.7, F23H12.3, F23H12.5, F23H12.7, F25B3.2, F25B4.8, F25B5.3, F25D1.3, F25D1.5,
F25E2.2, F25E2.3, F25E5.1, F25E5.16, F25E5.2, F25E5.8, F25E5.9, F25F8.1, F25G6.9, F25H2.3, F25H2.4, F25H2.7, F25H5.10, F25H5.2, F25H5.7, F25H8.2, F26A1.14, F26A1.6, F26A10.2, F26A3.7, F26B1.1, F26B1.5, F26C11.1, F26C11.4, F26D11.1,
F26D11.12, F26D11.13, F26D11.2, F26D11.4, F26D2.10, F26D2.15, F26D2.3, F26E4.3, F26E4.4, F26E4.7, F26F12.2, F26F12.8, F26F2.13, F26F2.2, F26F2.4, F26F2.5, F26F2.7, F26F2.8, F26F2.9, F26F4.12, F26F4.2, F26F4.6, F26G1.1, F26G1.2, F26G1.3,
F26H11.4, F26H11.8, F26H9.5, F27B3.5, F27C1.1, F27C1.3, F27D4.4, F27D4.6, F27D4.7, F27D4.8, F27D9.12, F27E5.5, F27E5.7, F27E5.8, F27E5.9, F28A10.10, F28A10.2, F28A10.4, F28A10.5, F28A10.7, F28A10.8, F28B1.3, F28B1.4, F28B12.6, F28B3.1,
F28B3.10, F28B4.1, F28C1.1, F28C10.1, F28C6.8, F28E10.1, F28E10.4, F28F5.6, F28F9.2, F28G4.2, F28H1.1, F28H1.5, F28H6.7, F28H7.2, F28H7.3, F29A7.8, F29B9.1, F29B9.5, F29B9.7, F29B9.8, F29C12.6, F29C4.4, F29C6.1, F29D10.2, F29D10.3,
F29F11.20, F30A10.11, F30A10.13, F30A10.15, F30A10.2, F30F8.1, F30F8.10, F30F8.9, F31A3.3, F31A9.2, F31B12.4, F31B9.2, F31B9.3, F31D4.2, F31D4.5, F31D4.8, F31D5.6, F31D5.7, F31E3.12, F31E8.1, F31E9.3, F31F4.1, F31F4.11, F31F4.17, F31F6.3,
F32A11.1, F32A5.8, F32A7.8, F32B4.8, F32B5.1, F32B5.2, F32B6.4, F32D1.11, F32D8.14, F32D8.15, F32D8.3, F32D8.4, F32D8.5, F32D8.7, F32D8.8, F32E10.8, F32E10.9, F32G8.2, F32H2.10, F32H2.12, F32H2.7, F32H5.1, F32H5.4, F33C8.2, F33C8.4,
F33D11.1, F33D11.10, F33D11.7, F33D4.4, F33D4.6, F33E2.4, F33E2.7, F33G12.3, F33G12.6, F33H2.6, F34D10.8, F34D10.9, F34D6.1, F34H10.1, F34H10.4, F34H10.5, F35A5.1, F35A5.2, F35A5.5, F35A5.8, F35B12.10, F35B12.9, F35B3.7, F35C11.2, F35C11.3,
F35C11.4, F35C11.5, F35C11.7, F35C12.3, F35C5.3, F35C8.5, F35C8.8, F35C8.9, F35D11.3, F35D2.2, F35E12.2, F35E12.6, F35E2.1, F35E2.2, F35E8.6, F35E8.7, F35F10.13, F35F10.4, F35F10.5, F35F10.6, F35F11.3, F35G12.12, F35G12.5, F35G12.7, F35G2.3,
F35G2.5, F35H10.5, F35H10.6, F35H12.1, F35H12.6, F35H8.12, F35H8.2, F35H8.4, F36A2.11, F36A2.12, F36A2.2, F36A2.7, F36A4.1, F36A4.2, F36A4.3, F36A4.4, F36D1.10, F36D1.13, F36D1.14, F36D1.4, F36D1.6, F36D3.1, F36D3.14, F36D3.4, F36D3.5,
F36F2.2, F36F2.7, F36F2.8, F36G3.1, F36G3.2, F36G3.3, F36G9.13, F36G9.7, F36H1.11, F36H1.3, F36H12.14, F36H12.15, F36H12.16, F36H12.4, F36H12.5, F36H2.5, F36H2.6, F36H5.12, F36H5.13, F36H5.4, F36H5.8, F36H5.9, F36H9.1, F36H9.2, F36H9.8,
F37A4.1, F37A4.4, F37A4.5, F37A4.6, F37A8.1, F37A8.5, F37B12.1, F37B4.10, F37B4.14, F37C12.18, F37C4.4, F37C4.5, F37C4.6, F37D6.3, F37D6.4, F37F2.2, F37H8.2, F37H8.7, F38A1.13, F38A1.6, F38A1.8, F38A1.9, F38A5.6, F38A6.4, F38B2.2,
F38B2.3, F38B2.6, F38B6.2, F38B6.4, F38B6.7, F38B7.2, F38B7.3, F38C2.1, F38C2.4, F38E1.3, F38G1.3, F38H4.4, F38H4.6, F39B2.5, F39C12.1, F39D8.3, F39E9.14, F39E9.6, F39E9.7, F39F10.2, F39F10.3, F39F10.5, F39G3.3, F39G3.4, F39H11.1,
F39H12.3, F39H2.3, F40A3.1, F40A3.2, F40A3.3, F40A3.4, F40A3.7, F40B5.2, F40E12.1, F40E12.2, F40E3.3, F40E3.6, F40E3.7, F40F11.3, F40F12.9, F40F4.7, F40F8.11, F40F9.3, F40G12.10, F40G12.4, F40G12.5, F40G12.6, F40G12.9, F40G9.12, F40G9.14,
F40G9.18, F40G9.5, F40G9.6, F40G9.7, F40G9.8, F40G9.9, F40H3.1, F40H6.2, F40H6.5, F41B4.3, F41C3.1, F41C3.11, F41C3.6, F41C3.7, F41C3.8, F41C6.4, F41C6.6, F41C6.7, F41D3.11, F41D9.2, F41E6.1, F41E6.12, F41E6.5, F41E6.7, F41E6.8,
F41E7.2, F41E7.9, F41F3.3, F41F3.8, F41G3.10, F41G3.21, F41G3.3, F41G3.5, F41G3.6, F41G4.5, F41G4.7, F41G4.8, F41H10.12, F41H10.3, F41H10.5, F41H8.2, F42A10.6, F42A10.9, F42A6.5, F42A6.6, F42A9.3, F42A9.8, F42C5.3, F42C5.5, F42C5.6,
F42D1.4, F42E11.3, F42E8.1, F42F12.11, F42F12.4, F42G10.1, F42G2.2, F42G2.5, F42G2.7, F42G4.5, F42G4.7, F42G8.8, F42H10.2, F42H10.3, F42H10.6, F42H11.1, F43B10.1, F43C1.5, F43C11.1, F43C11.10, F43C11.2, F43C11.5, F43C11.6, F43C11.7, F43C9.2,
F43D2.3, F43D2.6, F43E12.1, F43E2.1, F43E2.9, F43G6.10, F43G6.16, F43G6.17, F43G6.7, F43G9.13, F43G9.21, F43G9.4, F43G9.8, F43H9.3, F43H9.4, F44A2.3, F44A2.7, F44A6.3, F44A6.5, F44B9.10, F44B9.5, F44B9.9, F44D12.10, F44D12.16, F44D12.2,
F44E2.10, F44E2.7, F44E5.2, F44E7.12, F44E7.3, F44E7.4, F44E7.5, F44E7.9, F44F1.6, F44F4.10, F44F4.3, F44F4.9, F44G3.7, F44G4.1, F44G4.3, F44G4.5, F44G4.6, F44G4.7, F45C12.9, F45D11.14, F45D11.15, F45D11.16, F45D11.5, F45D3.4, F45E10.2,
F45E12.5, F45E4.18, F45F2.10, F45F2.9, F45G2.7, F45G2.8, F45G2.9, F46A8.3, F46A8.4, F46A8.5, F46A8.6, F46A8.8, F46A9.1, F46A9.2, F46B3.14, F46B3.7, F46B3.8, F46B3.9, F46B6.4, F46B6.9, F46C3.2, F46C3.6, F46C5.2, F46C5.7, F46C8.8,
F46E10.2, F46F11.1, F46F11.7, F46F11.8, F46F2.3, F46F2.4, F46F2.5, F46F5.1, F46F5.11, F46F5.12, F46F5.13, F46F5.14, F46F5.15, F46F5.16, F46F5.4, F46F5.5, F46G10.2, F46G11.4, F46H5.2, F46H5.3, F46H5.4, F46H5.5, F47B10.3, F47B10.6, F47B10.9,
F47B3.1, F47B3.2, F47B3.4, F47B3.6, F47B3.7, F47B7.2, F47B7.6, F47B8.1, F47B8.10, F47B8.13, F47B8.14, F47B8.4, F47B8.5, F47B8.8, F47C12.1, F47C12.11, F47C12.12, F47C12.8, F47D12.3, F47D12.6, F47D12.7, F47D12.9, F47D2.11, F47E1.1, F47E1.17,
F47E1.2, F47E1.4, F47E1.5, F47F2.1, F47G6.3, F47G9.4, F47G9.6, F47H4.2, F48A11.4, F48A9.1, F48A9.2, F48B9.1, F48B9.8, F48C1.11, F48C1.3, F48C1.5, F48C1.9, F48E3.2, F48E8.2, F48E8.3, F48E8.4, F48E8.8, F48F5.6, F48F7.3, F48F7.5,
F48F7.6, F48G7.10, F48G7.13, F48G7.5, F48G7.9, F49B2.3, F49C12.1, F49C12.12, F49C12.15, F49C12.9, F49C5.10, F49C5.11, F49C5.3, F49C5.5, F49C5.7, F49C5.9, F49D11.10, F49D11.11, F49D11.3, F49D11.4, F49D11.6, F49D11.7, F49E10.4, F49E11.7, F49E11.8,
F49E12.7, F49E12.8, F49E2.2, F49E2.5, F49E8.7, F49F1.10, F49F1.11, F49F1.12, F49F1.14, F49F1.7, F49F1.8, F49F1.9, F49H12.2, F49H12.3, F49H12.4, F49H12.7, F49H6.12, F49H6.15, F49H6.17, F49H6.5, F49H6.8, F52A8.1, F52B10.3, F52B11.2, F52B5.2,
F52B5.7, F52C12.6, F52C6.13, F52C6.14, F52C6.3, F52C9.3, F52D1.2, F52D10.2, F52D10.4, F52D2.12, F52D2.7, F52E1.2, F52E1.3, F52E1.5, F52E10.2, F52E10.3, F52E10.4, F52F12.8, F52G3.1, F52G3.4, F52H2.15, F52H2.5, F52H3.6, F53A2.11, F53A2.9,
F53A3.1, F53A9.3, F53A9.7, F53A9.9, F53B1.3, F53B1.8, F53B2.5, F53B6.13, F53B6.4, F53B6.7, F53B7.4, F53C11.5, F53C3.1, F53C3.11, F53C3.3, F53C3.4, F53C3.5, F53C3.7, F53C3.8, F53E10.5, F53E4.1, F53F1.3, F53F1.4, F53F1.6, F53F4.1,
F53F4.12, F53F4.15, F53F4.16, F53F4.18, F53F4.2, F53F4.4, F53F4.7, F53F8.6, F53G12.9, F53G2.1, F53G2.2, F53G2.8, F53H1.4, F53H2.1, F53H4.6, F54B11.11, F54B11.5, F54B11.7, F54B3.1, F54B3.2, F54B8.1, F54C1.8, F54C4.4, F54C8.1, F54C8.6,
F54C9.14, F54C9.7, F54C9.9, F54D1.1, F54D1.6, F54D10.9, F54D11.4, F54D12.1, F54D12.10, F54D12.11, F54D12.7, F54D5.2, F54D5.23, F54D5.4, F54D5.7, F54D5.9, F54D8.6, F54E2.1, F54E2.2, F54E2.4, F54E2.5, F54E4.2, F54E7.6, F54E7.9, F54F11.1,
F54F12.2, F54F2.7, F54F2.9, F54F7.2, F54F7.3, F54F7.8, F54F7.9, F54G2.2, F54H12.4, F54H5.2, F54H5.3, F54H5.5, F55A11.4, F55A11.6, F55A11.7, F55A11.8, F55A12.2, F55A12.5, F55A12.6, F55A3.7, F55A4.7, F55B11.3, F55B11.7, F55C10.5, F55C5.10,
F55C9.11, F55C9.3, F55C9.6, F55D1.1, F55D12.2, F55D12.5, F55E10.1, F55E10.2, F55E10.4, F55F1.2, F55F10.1, F55F10.3, F55F3.4, F55F8.2, F55F8.3, F55F8.8, F55G1.1, F55G1.15, F55G1.6, F55G11.1, F55G11.10, F55G11.7, F55G11.8, F55G7.1, F55G7.4,
F55H12.3, F55H12.7, F55H2.5, F55H2.7, F55H2.8, F56A11.4, F56A11.6, F56A4.12, F56A4.4, F56A6.5, F56A8.3, F56A8.4, F56A8.9, F56B3.11, F56B3.3, F56C11.3, F56C11.5, F56C3.1, F56C3.10, F56C3.5, F56C3.8, F56C4.1, F56C4.4, F56C9.8, F56D1.1,
F56D2.5, F56D3.1, F56D5.2, F56D5.3, F56D5.5, F56D5.6, F56D5.9, F56D6.11, F56D6.12, F56D6.14, F56D6.6, F56F11.1, F56F4.4, F56F4.8, F56G4.6, F56G4.7, F56H1.3, F56H11.2, F56H6.7, F56H9.2, F56H9.6, F56H9.8, F57A10.4, F57A8.10, F57B1.1,
F57B1.8, F57B1.9, F57B10.8, F57B9.1, F57B9.8, F57C12.2, F57C2.4, F57C2.5, F57E7.2, F57F4.1, F57F4.2, F57F5.3, F57G12.2, F57G4.1, F57G8.7, F57G9.3, F57G9.7, F57H12.5, F58A3.3, F58A6.1, F58A6.5, F58A6.9, F58B3.6, F58B4.2, F58B4.5,
F58B4.7, F58B6.1, F58D12.1, F58D12.5, F58D2.4, F58D5.3, F58D5.5, F58D5.6, F58D5.7, F58D5.9, F58E2.2, F58E2.3, F58E2.4, F58E2.5, F58E6.11, F58E6.13, F58E6.4, F58E6.5, F58F6.3, F58F9.1, F58F9.10, F58F9.11, F58F9.3, F58F9.4, F58F9.9,
F58G1.13, F58G1.2, F58G1.8, F58G11.4, F58G6.3, F58G6.7, F58H10.1, F58H7.1, F59A1.11, F59A1.13, F59A1.15, F59A1.16, F59A1.6, F59A2.2, F59A2.5, F59A3.10, F59A3.12, F59A3.13, F59A3.8, F59A6.10, F59A6.3, F59A6.4, F59A7.11, F59A7.12, F59A7.7,
F59B1.2, F59B1.4, F59B1.8, F59B10.4, F59B10.6, F59B2.15, F59B2.8, F59B2.9, F59B8.1, F59C6.12, F59C6.16, F59C6.18, F59C6.3, F59D12.2, F59D12.5, F59E11.5, F59E11.6, F59E11.7, F59E12.3, F59E12.6, F59E12.8, F59F3.6, F59F5.3, F59F5.4, F59F5.5,
F59F5.7, F59H6.14, faah-1, faah-2, faah-3, famh-136, famh-161, fan-1, far-2, far-3, far-4, far-5, far-6, far-7, far-8, fard-1, fars-1, fars-2, fars-3, fasn-1, fat-2, fat-3, fat-6, fat-7, fath-1,
faxc-1, fbf-1, fbf-2, fbl-1, fbxa-10, fbxa-100, fbxa-102, fbxa-103, fbxa-106, fbxa-108, fbxa-11, fbxa-111, fbxa-115, fbxa-120, fbxa-125, fbxa-126, fbxa-128, fbxa-13, fbxa-134, fbxa-135, fbxa-136, fbxa-138, fbxa-139, fbxa-14, fbxa-142,
fbxa-143, fbxa-144, fbxa-149, fbxa-150, fbxa-151, fbxa-153, fbxa-154, fbxa-156, fbxa-157, fbxa-159, fbxa-160, fbxa-161, fbxa-163, fbxa-164, fbxa-165, fbxa-166, fbxa-167, fbxa-168, fbxa-169, fbxa-171, fbxa-176, fbxa-178, fbxa-179, fbxa-18, fbxa-182,
fbxa-183, fbxa-195, fbxa-196, fbxa-197, fbxa-199, fbxa-200, fbxa-202, fbxa-206, fbxa-208, fbxa-21, fbxa-210, fbxa-211, fbxa-214, fbxa-215, fbxa-216, fbxa-218, fbxa-221, fbxa-223, fbxa-224, fbxa-23, fbxa-24, fbxa-25, fbxa-26, fbxa-27, fbxa-28,
fbxa-29, fbxa-30, fbxa-32, fbxa-35, fbxa-36, fbxa-37, fbxa-38, fbxa-39, fbxa-42, fbxa-44, fbxa-45, fbxa-47, fbxa-48, fbxa-5, fbxa-50, fbxa-51, fbxa-53, fbxa-56, fbxa-57, fbxa-59, fbxa-6, fbxa-62, fbxa-63, fbxa-65, fbxa-67,
fbxa-72, fbxa-73, fbxa-74, fbxa-75, fbxa-79, fbxa-85, fbxa-88, fbxa-9, fbxa-91, fbxa-92, fbxa-95, fbxa-97, fbxa-98, fbxb-103, fbxb-105, fbxb-107, fbxb-108, fbxb-114, fbxb-119, fbxb-13, fbxb-14, fbxb-18, fbxb-22, fbxb-24, fbxb-30,
fbxb-31, fbxb-32, fbxb-33, fbxb-34, fbxb-35, fbxb-38, fbxb-39, fbxb-41, fbxb-42, fbxb-44, fbxb-47, fbxb-48, fbxb-49, fbxb-50, fbxb-54, fbxb-56, fbxb-57, fbxb-59, fbxb-6, fbxb-61, fbxb-63, fbxb-64, fbxb-65, fbxb-70, fbxb-71,
fbxb-72, fbxb-74, fbxb-75, fbxb-77, fbxb-79, fbxb-8, fbxb-80, fbxb-87, fbxb-88, fbxb-93, fbxb-95, fbxb-97, fbxb-98, fbxb-99, fbxc-10, fbxc-11, fbxc-12, fbxc-16, fbxc-18, fbxc-19, fbxc-20, fbxc-22, fbxc-23, fbxc-26, fbxc-29,
fbxc-31, fbxc-32, fbxc-33, fbxc-34, fbxc-36, fbxc-37, fbxc-39, fbxc-43, fbxc-44, fbxc-45, fbxc-55, fbxc-58, fbxc-7, fbxc-8, fbxc-9, fbxl-1, fbxl-2, fbxl-5, fce-1, fcho-1, fcp-1, fdgt-1, fdgt-2, fdr-1, fdx-2,
fecl-1, feh-1, fem-1, fem-3, fer-1, ferl-1, fhip-1, fhod-1, fig-1, figo-1, fip-1, fip-2, fip-3, fip-5, fipp-1, fipr-10, fipr-12, fipr-13, fipr-14, fipr-16, fipr-20, fipr-24, fipr-25, fipr-26, fipr-28,
fipr-3, fipr-5, fipr-6, fipr-9, fis-2, fitm-2, fkb-2, fkb-4, fkb-5, fkh-2, fkh-3, fkh-4, fkh-6, fkh-9, flad-1, flap-1, flcn-1, flh-1, flh-2, fli-1, fln-2, flor-1, flp-1, flp-10, flp-11,
flp-14, flp-18, flp-19, flp-2, flp-20, flp-22, flp-23, flp-24, flp-26, flp-3, flp-33, flp-6, flp-7, flp-8, flr-1, flwr-1, fmo-1, fmo-3, fmo-5, fnci-1, fndc-1, fnip-2, fntb-1, fog-1, fog-3,
folr-1, folt-1, folt-2, folt-3, fos-1, fozi-1, fre-1, frg-1, frk-1, frm-2, frm-3, frm-4, frpr-1, frpr-11, frpr-13, frpr-15, frpr-18, frpr-21, frpr-6, frpr-8, fshr-1, fsn-1, ftn-1, ftn-2, fubl-1,
fubl-2, fubl-3, fubl-4, fut-1, fut-4, fut-6, fut-8, fzr-1, gadr-1, gadr-2, gadr-3, gadr-4, gadr-6, gakh-1, galt-1, gana-1, gap-1, gap-2, gap-3, gar-1, gars-1, gas-1, gasr-8, gba-1, gba-3,
gba-4, gbb-1, gbf-1, gck-1, gck-2, gck-3, gck-4, gcl-1, gcn-1, gcna-1, gcp-2.1, gcp-2.2, gcp-2.3, gcst-1, gcy-11, gcy-12, gcy-13, gcy-14, gcy-17, gcy-2, gcy-20, gcy-21, gcy-23, gcy-25, gcy-3,
gcy-33, gcy-4, gcy-5, gcy-6, gcy-7, gcy-8, gda-2, gdh-1, gegf-1, gei-1, gei-3, gei-4, gei-6, gem-1, gen-1, ger-1, ges-1, gex-2, gex-3, gex-4, gex-5, gfi-1, gfi-2, gfi-3, gfl-1,
gfm-1, gfrp-1, gid-1, gid-2, gid-7, gid-8, gip-2, git-1, gkow-1, glam-3, glam-4, glam-5, glb-12, glb-13, glb-17, glb-18, glb-2, glb-20, glb-22, glb-23, glb-25, glb-29, glb-33, glb-34, glb-4,
glb-5, glb-8, glc-1, glc-4, glct-1, glct-2, glct-6, gld-1, gld-2, gld-3, gld-4, gldc-1, gldi-1, gldi-10, gldi-2, gldi-5, gldi-8, gldi-9, glf-1, glh-1, glh-2, glh-3, gln-1, gln-2, glna-2,
glna-3, glo-1, glo-3, glr-10, glr-3, glr-4, glr-8, gls-1, glt-1, glt-3, glt-6, glt-7, gly-10, gly-12, gly-13, gly-14, gly-19, gly-2, gly-20, gly-21, gly-5, gly-7, gmap-2, gmap-3, gmeb-2,
gmpr-1, gna-2, gnrr-1, gnrr-3, gnrr-4, gob-1, gogo-1, golg-4, golg-5, gon-14, gon-4, gop-2, got-1.1, got-2.1, gpa-1, gpa-10, gpa-12, gpa-14, gpa-15, gpa-17, gpa-2, gpa-4, gpa-6, gpa-8, gpa-9,
gpc-2, gpch-1, gpcp-1, gpcp-2, gpd-1, gpd-4, gpdh-2, gphr-1, gphr-2, gplb-1, gpr-1, gpr-2, gpx-2, gpx-6, gpx-7, gras-1, grd-1, grd-10, grd-11, grd-2, grd-5, grd-8, grd-9, grdn-1, grh-1,
grk-1, grk-2, grl-1, grl-11, grl-12, grl-13, grl-16, grl-17, grl-19, grl-21, grl-22, grl-23, grl-25, grl-26, grl-27, grl-28, grl-29, grl-31, grl-7, gro-1, grp-1, grsp-2, grsp-4, gsk-3, gskl-2,
gsnl-1, gsox-1, gsp-2, gspd-1, gsr-1, gss-1, gst-1, gst-13, gst-15, gst-16, gst-21, gst-22, gst-23, gst-24, gst-26, gst-28, gst-29, gst-3, gst-33, gst-34, gst-38, gst-41, gst-42, gst-43, gst-44,
gst-6, gst-7, gst-8, gsto-2, gsy-1, gta-1, gtap-1, gtf-2A2, gtf-2E1, gtf-2E2, gtf-2F2, gtf-2H3, gtl-1, gtnt-1, gtnt-11, gtnt-12, gtnt-13, gtnt-18, gtnt-2, gtnt-23, gtnt-24, gtnt-28, gtnt-29, gtnt-3, gtnt-30,
gtnt-32, gtnt-34, gtnt-37, gtnt-38, gtnt-39, gtnt-4, gtnt-40, gtnt-44, gtnt-46, gtnt-47, gtnt-48, gtnt-5, gtnt-50, gtnt-54, gtnt-56, gtnt-57, gtnt-58, gtnt-6, gtnt-8, gtr-1, gtsf-1, gur-3, gur-4, gvd-1, gyf-1,
gyg-2, H01M10.1, H01M10.2, H03A11.2, H03E18.2, H03G16.5, H04D03.4, H04D03.6, H04M03.3, H05C05.1, H05L14.1, H05L14.2, H05O09.3, H06A10.1, H06H21.36, H10D12.2, H10D18.1, H10E21.1, H11E01.3, H12D21.10, H12D21.11, H12D21.2, H12D21.6, H12D21.9, H12I13.3,
H12I13.5, H12I19.116, H12I19.8, H13N06.7, H14A12.3, H14A12.5, H14N18.2, H14N18.4, H17B01.2, H20E11.1, H20E11.2, H20E11.3, H20J04.1, H20J04.4, H20J04.6, H20J04.7, H20J04.9, H21P03.10, H23L24.1, H25K10.1, H25K10.4, H25P06.5, H25P19.1, H29C22.1, H31B20.1,
H31B20.2, H31G24.1, H31G24.3, H32C10.1, H32K16.2, H35N09.1, H35N09.2, H37A05.2, H38K22.4, H38K22.6, H39E23.2, H39E23.3, H41C03.2, H43E16.1, H43I07.1, haao-1, hach-1, hacl-1, haf-1, haf-6, haf-8, hal-2, hal-3, ham-1, ham-3,
hap-1, haps-1, har-1, hars-1, hasp-1, hbl-1, hcf-1, hch-1, hcp-1, hcp-2, hcp-4, hda-1, hda-11, hda-4, hda-5, hda-6, hdl-2, hecd-1, hecw-1, helq-1, hen-1, henn-1, her-1, herc-1, heri-1,
hex-1, hex-2, hgap-2, hif-1, hil-1, hil-3, hil-4, hil-8, him-14, him-17, him-3, him-4, him-5, hint-1, hir-1, his-19, his-20, his-21, his-22, his-24, his-39, his-51, his-52, his-53, his-54,
his-7, his-70, his-71, his-8, hizr-1, hlb-1, hlh-10, hlh-11, hlh-12, hlh-14, hlh-15, hlh-17, hlh-2, hlh-26, hlh-28, hlh-29, hlh-3, hlh-31, hlh-33, hlh-4, hlh-8, hmbx-1, hmg-11, hmg-20, hmg-3,
hmg-5, hmgr-1, hmit-1.1, hmp-1, hmp-2, hmr-1, hmt-1, hnd-1, homt-1, hop-1, hosl-1, hot-1, hot-2, hot-3, hot-4, hot-6, hot-8, hpa-1, hpa-2, hpd-1, hpk-1, hpo-18, hpo-19, hpo-25, hpo-26,
hpo-27, hpo-30, hpo-6, hpo-7, hpo-8, hpo-9, hpr-17, hprt-1, hpx-2, hrde-1, hrg-10, hrg-11.2, hrg-11.3, hrg-11.4, hrg-13, hrg-14, hrg-4, hrg-5, hrpf-2, hrpk-1, hrpk-2, hrpl-1, hrpu-2, hsd-3, hse-5,
hsf-2, hsp-110, hsp-12.3, hsp-16.21, hsp-17, hsp-4, hsp-60, hsp-70, hst-1, hst-3.1, htas-1, htp-1, htp-2, htt-1, hum-1, hum-10, hum-2, hum-4, hum-5, hum-7, hum-8, hyl-1, hyls-1, hzl-1, icap-1,
icd-1, icln-1, idh-1, idhb-1, idhg-2, idi-1, idpa-3, idpb-2, idpb-5, idpc-4, idpp-1, idpp-11, idpp-13, idpp-14, idpp-16, idpp-3, idpp-4, idpp-6, ifa-1, ifa-3, ifa-4, ifas-3, ifb-2, ife-1, ife-4,
ife-5, ifet-1, iffb-1, ifo-1, ifp-1, ift-139, ift-20, ift-74, ift-81, ifta-1, ifta-2, ify-1, igdb-1, igdb-2, igdb-3, igeg-2, iglr-2, ikke-1, ilcr-2, ilys-2, ima-1, ima-2, ima-3, imb-2, immp-1,
immt-2, imp-1, imp-2, ina-1, inft-2, ing-3, inos-1, ins-10, ins-11, ins-12, ins-13, ins-15, ins-16, ins-17, ins-19, ins-20, ins-21, ins-22, ins-26, ins-27, ins-28, ins-30, ins-31, ins-33, ins-34,
ins-36, ins-37, ins-38, ins-4, ins-5, ins-6, ins-9, insc-1, inso-1, intk-1, ints-1, ints-11, ints-2, ints-3, ints-8, inx-1, inx-14, inx-15, inx-16, inx-17, inx-2, inx-20, inx-21, inx-22, inx-3,
inx-5, inx-6, inx-8, inx-9, ipgm-1, ipla-1, ipla-4, ipla-5, ipla-6, ipmk-1, ipp-5, irg-2, irg-3, irg-4, irg-5, irg-6, irk-1, irk-3, irld-1, irld-10, irld-12, irld-13, irld-14, irld-16, irld-19,
irld-2, irld-20, irld-21, irld-22, irld-23, irld-24, irld-30, irld-35, irld-36, irld-37, irld-38, irld-39, irld-40, irld-42, irld-48, irld-49, irld-5, irld-51, irld-53, irld-56, irld-57, irld-59, irld-6, irld-60, irld-63,
irld-64, irld-67, irld-8, irx-1, iscu-1, isp-1, istr-1, isw-1, isy-1, itr-1, itx-1, jac-1, jbts-14, JC8.16, JC8.4, jkk-1, jmjd-2, jmjd-3.2, jmjd-4, jmjd-5, jnk-1, josd-1, jtr-1, K01A11.1, K01A12.2,
K01A12.3, K01A12.4, K01A2.12, K01A2.4, K01A2.9, K01A6.4, K01A6.5, K01A6.7, K01B6.3, K01B6.4, K01C8.2, K01D12.1, K01D12.10, K01D12.15, K01D12.5, K01D12.7, K01D12.8, K01D12.9, K01F9.2, K01G5.10, K02A2.5, K02A6.3, K02B12.6, K02B2.6, K02B7.3,
K02B9.3, K02C4.2, K02C4.5, K02D10.1, K02D10.2, K02D10.3, K02E10.4, K02E10.5, K02E10.6, K02E11.3, K02E11.6, K02E11.7, K02E11.9, K02E2.1, K02E2.7, K02E2.8, K02E7.12, K02E7.4, K02E7.6, K02E7.7, K02F2.5, K02F3.12, K02F3.2, K02F6.1, K02F6.3,
K02F6.6, K02F6.7, K02G10.15, K02G10.5, K02H11.9, K03A1.4, K03A11.1, K03A11.5, K03B4.6, K03D3.5, K03D7.8, K03D7.9, K03H1.13, K03H1.9, K03H6.1, K03H9.3, K04A8.1, K04A8.10, K04A8.2, K04A8.3, K04C1.3, K04C2.2, K04C2.3, K04C2.8, K04D7.6,
K04F1.8, K04F10.1, K04F10.7, K04G11.1, K04G11.3, K04G2.10, K04G2.9, K04H4.5, K04H8.3, K05B2.4, K05C4.2, K05C4.5, K05C4.7, K05C4.8, K05F1.1, K05F1.10, K05F1.8, K05F1.9, K05F6.12, K05F6.4, K05F6.8, K05G3.1, K05G3.2, K06A1.2, K06A4.10,
K06A4.6, K06A4.7, K06A5.2, K06B4.15, K06B4.3, K06B4.4, K06B9.2, K06C4.7, K06G5.3, K06H6.1, K06H6.2, K06H6.5, K06H6.6, K06H7.2, K06H7.8, K07A1.13, K07A1.15, K07A1.17, K07A1.3, K07A1.4, K07A1.5, K07A1.6, K07A12.5, K07A12.8, K07B1.4,
K07B1.8, K07C11.7, K07C5.13, K07C5.2, K07C5.3, K07D4.2, K07D4.4, K07D4.5, K07E12.2, K07E3.9, K07E8.6, K07E8.7, K07F5.12, K07F5.14, K07F5.16, K07F5.6, K07F5.7, K07G5.5, K07G6.1, K07H8.11, K07H8.8, K08A2.2, K08B12.1, K08B4.5, K08B4.7,
K08B5.1, K08C7.1, K08C9.1, K08C9.10, K08C9.6, K08C9.7, K08C9.9, K08D10.10, K08D10.11, K08D10.13, K08D12.3, K08D12.8, K08D8.1, K08D8.10, K08D8.11, K08D8.3, K08D8.4, K08D8.5, K08D8.6, K08D8.9, K08D9.9, K08E4.2, K08E4.7, K08E4.8, K08E5.6,
K08E7.5, K08F9.1, K08F9.4, K08H10.10, K08H2.10, K08H2.3, K08H2.4, K08H2.7, K09A9.6, K09B11.4, K09B3.1, K09C4.10, K09C4.2, K09C4.6, K09C4.7, K09C4.9, K09C6.1, K09C6.10, K09C6.2, K09C6.3, K09C6.6, K09C6.7, K09C6.8, K09C8.2, K09C8.7,
K09C8.9, K09D9.11, K09D9.3, K09E2.1, K09E2.2, K09E3.2, K09E3.4, K09E3.7, K09E9.7, K09F5.1, K09F5.4, K09F6.4, K09F6.5, K09F6.7, K09F6.9, K09H11.15, K09H11.4, K09H11.6, K10B2.4, K10B3.1, K10B4.1, K10C2.7, K10C3.5, K10C9.1, K10C9.4,
K10D11.2, K10D11.3, K10D11.6, K10D11.7, K10D2.8, K10D3.6, K10D3.8, K10D6.4, K10G4.10, K10G4.3, K10G4.5, K10G6.5, K10G6.9, K10G9.2, K10H10.10, K10H10.13, K10H10.4, K10H10.5, K10H10.6, K10H10.9, K11C4.1, K11D12.11, K11D12.13, K11D12.6, K11D12.8,
K11D2.1, K11D2.4, K11E4.1, K11E8.7, K11G9.5, K11H12.10, K11H12.11, K11H12.4, K11H12.5, K11H3.2, K11H3.3, K11H3.5, K11H3.8, K12B6.11, K12B6.4, K12B6.6, K12B6.8, K12B6.9, K12C11.1, K12C11.5, K12D12.5, K12D9.1, K12G11.6, K12H4.3, K12H4.7,
K12H6.10, K12H6.6, K12H6.7, K12H6.9, kap-1, kbp-2, kbp-5, kca-1, kcc-2, kcc-3, kdin-1, kdp-1, kel-20, kel-8, kin-1, kin-10, kin-14, kin-16, kin-18, kin-23, kin-24, kin-3, kin-30, kin-31, kin-32,
kin-34, kin-35, kin-4, kin-5, kin-6, kin-9, klc-1, klc-2, kle-2, klf-2, klf-3, klo-2, klp-10, klp-12, klp-15, klp-16, klp-20, klp-3, klp-4, klp-6, klp-7, klu-1, klu-2, knl-1, kola-2,
kola-3, kola-4, kpc-1, kqt-1, kqt-2, kreg-1, krr-1, ksr-1, ksr-2, kvs-2, kvs-3, kvs-5, kxd-1, kynu-1, laat-1, lab-2, lact-2, lact-4, lact-5, lact-6, lact-8, lact-9, laf-1, lam-3, lap-1,
lap-2, larp-1, lars-1, lars-2, lat-1, lat-2, lbp-2, lbp-3, lbp-4, lbp-5, lbp-7, lbp-8, lcmt-1, ldb-1, lec-1, lec-10, lec-11, lec-2, lec-5, lec-6, lect-2, lelo-1, lem-2, let-19, let-23,
let-268, let-355, let-383, let-391, let-4, let-49, let-526, let-607, let-611, let-70, let-711, let-716, let-754, let-765, let-767, let-858, let-92, letm-1, lev-10, lgc-1, lgc-11, lgc-12, lgc-13, lgc-15, lgc-16,
lgc-17, lgc-19, lgc-21, lgc-22, lgc-23, lgc-25, lgc-26, lgc-27, lgc-29, lgc-30, lgc-31, lgc-33, lgc-36, lgc-37, lgc-38, lgc-39, lgc-4, lgc-41, lgc-42, lgc-44, lgc-46, lgc-47, lgc-48, lgc-49, lgc-5,
lgc-50, lgc-51, lgc-52, lgc-53, lgc-57, lgc-58, lgc-6, lgc-7, lgc-8, lgc-9, lge-1, lgmn-1, lid-1, lido-10, lido-11, lido-12, lido-13, lido-16, lido-17, lido-5, lido-6, lim-4, lim-7, lin-10, lin-11,
lin-12, lin-13, lin-15B, lin-17, lin-18, lin-22, lin-23, lin-25, lin-26, lin-28, lin-3, lin-31, lin-32, lin-33, lin-36, lin-38, lin-40, lin-41, lin-44, lin-45, lin-48, lin-49, lin-5, lin-52, lin-54,
lin-8, lin-9, linc-1, linc-121, linc-29, linc-4, linc-97, lip-1, lipl-1, lipl-3, lipl-4, lipl-5, lipl-7, lips-10, lips-13, lips-15, lips-5, lips-7, lis-1, lit-1, lite-1, lmbr-1, lmd-1, lmd-3, lmd-4
